Human herpesvirus 4 strain B95-8: curated Gene Ontology annotations
Source: UniProt-GOA
Evidence codes: EXP inferred from experiment; IDA direct assay; IMP mutant phenotype; IPI physical interaction; ISS sequence or structural similarity

DNA-templated viral transcription (biological process, GO:0039695)
- EBNA3 (Epstein-Barr nuclear antigen 3): involved in, IDA PMID:7745710
- EBNA-LP (Epstein-Barr nuclear antigen leader protein): involved in, IDA PMID:15767449
- EBNA2 (Epstein-Barr nuclear antigen 2): involved in, IDA PMID:15767449; involved in, IDA PMID:7745710

antigen processing and presentation of endogenous peptide antigen via MHC class I (biological process, GO:0019885)
- BNLF2a (Protein BNLF2a): involved in, IDA PMID:19201886

bidirectional double-stranded viral DNA replication (biological process, GO:0039686)
- BALF5 (DNA polymerase catalytic subunit): involved in, IDA PMID:26123572; involved in, IDA PMID:1321285
- BSLF1 (DNA primase): involved in, IDA PMID:1321285
- HELI (DNA replication helicase): involved in, IDA PMID:1321285
- DBP (Major DNA-binding protein): involved in, IDA PMID:1321285
- BMRF1 (DNA polymerase processivity factor BMRF1): involved in, IDA PMID:16641300; involved in, IDA PMID:1321285

negative regulation of apoptotic process (biological process, GO:0043066)
- BALF1 (Apoptosis regulator BALF1): involved in, IDA PMID:22230317

negative regulation of gene expression (biological process, GO:0010629)
- LF2 (Protein LF2): involved in, IDA PMID:17446270

negative regulation of release of cytochrome c from mitochondria (biological process, GO:0090201)
- BHRF1 (Apoptosis regulator BHRF1): involved in, IDA PMID:18084238

obsolete symbiont-mediated suppression of host TRAF-mediated signal transduction (biological process, GO:0039527)
- BPLF1 (Large tegument protein deneddylase): involved in, EXP PMID:24586164

positive regulation of DNA-templated transcription (biological process, GO:0045893)
- BZLF1 (Lytic switch protein BZLF1): involved in, IDA PMID:23135711
- EBNA2: involved in, IDA PMID:16177824

positive regulation of viral transcription (biological process, GO:0050434)
- BRLF1 (Replication and transcription activator): involved in, IDA PMID:17446270

regulation of DNA-templated transcription (biological process, GO:0006355)
- BZLF1: involved in, IDA PMID:17459922

release from viral latency (biological process, GO:0019046)
- BZLF1: involved in, IDA PMID:34893887
- BRRF1 (Transcriptional activator BRRF1): involved in, IMP PMID:21325409

symbiont entry into host cell (biological process, GO:0046718)
- BLLF1 (Envelope glycoprotein GP350): involved in, IDA PMID:3036369

symbiont-mediated activation of host anti-inflammatory cytokine signaling (biological process, GO:0141184)
- BCRF1 (Viral interleukin-10 homolog): involved in, EXP PMID:12511874

symbiont-mediated degradation of host mRNA (biological process, GO:0039595)
- BGLF5 (Shutoff alkaline exonuclease): involved in, EXP PMID:22696660

symbiont-mediated disruption of host cell PML body (biological process, GO:0075342)
- EBNA-LP: involved in, IDA PMID:16177824
- EBNA1 (Epstein-Barr nuclear antigen 1): involved in, IDA PMID:20719947

symbiont-mediated perturbation of host cell cycle progression (biological process, GO:0044071)
- EBNA2: involved in, IDA PMID:26845565

symbiont-mediated perturbation of host transcription (biological process, GO:0052026)
- EBNA2: involved in, IDA PMID:26845565

symbiont-mediated suppression of host antigen processing and presentation (biological process, GO:0039588)
- BGLF5: involved in, EXP PMID:17360652

symbiont-mediated suppression of host apoptosis (biological process, GO:0033668)
- BALF1: involved in, EXP PMID:10233985
- BHRF1: involved in, IDA PMID:18084238

symbiont-mediated suppression of host cGAS-STING signal transduction (biological process, GO:0141074)
- BRRF2 (Tegument protein BRRF2): involved in, IDA PMID:41073405

symbiont-mediated suppression of host interferon-mediated signaling pathway (biological process, GO:0140886)
- BCRF1: involved in, EXP PMID:1315587

symbiont-mediated suppression of host pro-inflammatory cytokine signaling (biological process, GO:0141173)
- BCRF1: involved in, EXP PMID:1315587; involved in, EXP PMID:2261564

symbiont-mediated suppression of host tumor necrosis factor-mediated signaling pathway (biological process, GO:0141072)
- BZLF1: involved in, EXP PMID:14671137

viral budding from nuclear membrane (biological process, GO:0046765)
- NEC2 (Nuclear egress protein 2): involved in, IDA PMID:15731264
- NEC1 (Nuclear egress protein 1): involved in, IDA PMID:15731264

chromatin (cellular component, GO:0000785)
- BZLF1: is active in, IDA PMID:31341047

endoplasmic reticulum membrane (cellular component, GO:0005789)
- BNLF2a: is active in, IDA PMID:19201886

host cell Golgi apparatus (cellular component, GO:0044177)
- BSRF1 (Tegument protein UL51 homolog): located in, EXP PMID:33106493
- BXRF1 (Protein UL24 homolog): located in, ISS

host cell Golgi membrane (cellular component, GO:0044178)
- BBLF1 (Cytoplasmic envelopment protein 3): located in, EXP PMID:22740416

host cell PML body (cellular component, GO:0075341)
- EBNA-LP: located in, IDA PMID:16177824
- EBNA1: is active in, IDA PMID:20719947

host cell cytoplasm (cellular component, GO:0030430)
- BBRF1 (Portal protein): located in, EXP PMID:30710799
- BLRF2 (Tegument protein BLRF2): located in, ISS
- BGLF2 (Cytoplasmic envelopment protein 2): located in, EXP PMID:32038519; located in, EXP PMID:28904200
- BSRF1: located in, EXP PMID:30901892; located in, EXP PMID:33106493
- BXRF1: located in, ISS
- BALF1: located in, EXP PMID:11836425
- BFLF1 (Packaging protein UL32 homolog): located in, ISS
- BPLF1: located in, EXP PMID:34543352; located in, EXP PMID:29357390; located in, EXP PMID:24586164

host cell endomembrane system (cellular component, GO:0033645)
- LMP2 (Latent membrane protein 2): located in, EXP PMID:11961256

host cell endosome (cellular component, GO:0044174)
- BRRF2: located in, IDA PMID:28197146

host cell membrane (cellular component, GO:0033644)
- LMP1 (Latent membrane protein 1): part of, IDA PMID:23609879

host cell mitochondrion (cellular component, GO:0033650)
- BHRF1: located in, EXP PMID:11836425

host cell nuclear envelope (cellular component, GO:0044199)
- BGLF4 (Serine/threonine-protein kinase BGLF4): part of, IDA PMID:22623767

host cell nuclear inner membrane (cellular component, GO:0044201)
- NEC2: located in, EXP PMID:15731265

host cell nucleoplasm (cellular component, GO:0044095)
- BMLF1 (mRNA export factor ICP27 homolog): located in, IDA PMID:16129689

host cell nucleus (cellular component, GO:0042025)
- BALF5: located in, IDA PMID:23552409
- TRM1 (Tripartite terminase subunit 1): located in, EXP PMID:24554665
- BGLF2: located in, EXP PMID:28904200; located in, EXP PMID:32038519
- BGLF4: part of, IMP PMID:22623767; located in, EXP PMID:22398289
- BZLF1: located in, EXP PMID:10849009; located in, EXP PMID:8380464
- BNRF1 (Major tegument protein): located in, EXP PMID:22102817
- EBNA-LP: located in, IDA PMID:1659990; located in, IDA PMID:15767449
- DBP: located in, EXP PMID:15731235
- BKRF4 (Tegument protein BKRF4): located in, EXP PMID:28904200
- BMRF1: located in, IDA PMID:23552409
- BRLF1: located in, EXP PMID:31948747
- BFLF1: located in, ISS
- EBNA2: located in, IDA PMID:15767449
- BPLF1: located in, EXP PMID:34543352
- EBNA1: located in, EXP PMID:31941781; located in, EXP PMID:20719947
- BVRF2/BdRF1 (Capsid scaffolding protein): located in, EXP PMID:30710799
- EBNA6 (Epstein-Barr nuclear antigen 6): located in, EXP PMID:25121590; located in, EXP PMID:24314664; located in, EXP PMID:24429368

host cell plasma membrane (cellular component, GO:0020002)
- BMRF2 (Protein BMRF2): located in, EXP PMID:18995876
- LMP2: located in, EXP PMID:11163230; located in, EXP PMID:11961256

viral tegument (cellular component, GO:0019033)
- BBLF1: located in, EXP PMID:15534216
- BLRF2: located in, EXP PMID:15534216
- DBP: located in, EXP PMID:15534216
- BRRF2: located in, IDA PMID:41073405

virion membrane (cellular component, GO:0055036)
- BMRF2: located in, EXP PMID:15534216
- BLLF1: is active in, IDA PMID:15534216

DNA binding (molecular function, GO:0003677)
- BZLF1: enables, IDA PMID:17459922; enables, IDA PMID:2157874
- BMRF1: enables, IDA PMID:7853503
- EBNA1: enables, IDA PMID:7666521

DNA-binding transcription factor activity (molecular function, GO:0003700)
- BZLF1: enables, IDA PMID:17459922

cysteine-type deubiquitinase activity (molecular function, GO:0004843)
- BPLF1: enables, EXP PMID:24586164; enables, EXP PMID:33509017; enables, EXP PMID:20190741

enzyme-substrate adaptor activity (molecular function, GO:0140767)
- EBNA1: enables, IDA (part of symbiont-mediated disruption of host cell PML body; occurs in host cell PML body; has input UniProtKB:P67870; has input UniProtKB:Q93009; directly positively regulates protein kinase regulator activity) PMID:20719947

exonuclease activity (molecular function, GO:0004527)
- BALF5: enables, IDA PMID:8392605

identical protein binding (molecular function, GO:0042802)
- BARF1 (Secreted protein BARF1): enables, IPI with UniProtKB:P03228 PMID:22902366

protein binding (molecular function, GO:0005515)
- BMRF2: enables, IPI with UniProtKB:P05556 PMID:12592401
- EBNA3: enables, IPI with UniProtKB:Q9NWZ5 (occurs in nucleus) PMID:12199906; enables, IPI with UniProtKB:P35869 (occurs in cytoplasm) PMID:16257957; enables, IPI with UniProtKB:Q06330 PMID:22810586
- LMP2: enables, IPI with UniProtKB:Q96J02 PMID:17174309; enables, IPI with UniProtKB:Q96J02 PMID:22810586
- BGLF2: enables, IPI with UniProtKB:A0A0C7TRZ7 PMID:17446270
- LMP1: enables, IPI with UniProtKB:Q9UI14 PMID:16917502; enables, IPI with UniProtKB:O14920 PMID:18198944; enables, IPI with UniProtKB:Q15628 PMID:18198944
- BGLF4: enables, IPI with UniProtKB:Q01831 (occurs in nucleus) PMID:18024891
- BSRF1: enables, IPI with UniProtKB:Q3KSR9 PMID:17446270
- BZLF1: enables, IPI with UniProtKB:P63244 PMID:10849009; enables, IPI with UniProtKB:Q53ET0 (occurs in nucleus) PMID:19164291
- TRM3 (Tripartite terminase subunit 3): enables, IPI with UniProtKB:Q1HVD3 PMID:19730696
- BNRF1: enables, IPI with UniProtKB:Q9UER7 (occurs in nucleus; occurs in PML body) PMID:22102817; enables, IPI with UniProtKB:Q9UER7 (occurs in nucleus; occurs in PML body) PMID:22810586
- EBNA-LP: enables, IPI with UniProtKB:Q8N726 (occurs in nucleus) PMID:12740913; enables, IPI with UniProtKB:P56524 PMID:17159145; enables, IPI with UniProtKB:O75953 PMID:18457437
- SCP (Small capsomere-interacting protein): enables, IPI with UniProtKB:P0C703 PMID:19730696
- BRLF1: enables, IPI with UniProtKB:Q3KSP5 PMID:17446270
- BMLF1: enables, IPI with UniProtKB:Q96T37 PMID:16129689; enables, IPI with UniProtKB:Q96T58 PMID:16129689; enables, IPI with UniProtKB:Q8NDT2 PMID:16129689
- NEC2: enables, IPI with UniProtKB:P0CK47 PMID:17446270
- EBNA4 (Epstein-Barr nuclear antigen 4): enables, IPI with UniProtKB:Q06330 PMID:8627785
- BALF1: enables, IPI with UniProtKB:Q1HVC7 PMID:17446270
- NEC1: enables, IPI with UniProtKB:P03185 PMID:17446270
- EBNA2: enables, IPI with UniProtKB:Q15326 PMID:26845565; enables, IPI with UniProtKB:Q15326 PMID:11733528; enables, IPI with UniProtKB:Q06330 PMID:8627785
- BNLF2a: enables, IPI with UniProtKB:O15533 (occurs in cytoplasm) PMID:19201886; enables, IPI with UniProtKB:Q03518 (occurs in cytoplasm; occurs in endoplasmic reticulum) PMID:19201886; enables, IPI with UniProtKB:Q03519 (occurs in cytoplasm) PMID:19201886
- BARF1: enables, IPI with UniProtKB:P07141 PMID:22902366; enables, IPI with UniProtKB:P09603 PMID:22902366
- gL (Envelope glycoprotein L): enables, IPI with UniProtKB:P03231 PMID:21149717
- EBNA1: enables, IPI with UniProtKB:Q93009 PMID:16474402; enables, IPI with UniProtKB:Q13416 PMID:16799465; enables, IPI with UniProtKB:Q15554 PMID:16799465
- BHRF1: enables, IPI with UniProtKB:Q86Y07 PMID:16963744; enables, IPI with UniProtKB:O54918 PMID:19293378
- gH (Envelope glycoprotein H): enables, IPI with UniProtKB:P03212 PMID:21149717
- EBNA6: enables, IPI with UniProtKB:P01106 PMID:18256156; enables, IPI with UniProtKB:Q9Y676 PMID:18391203; enables, IPI with UniProtKB:Q06330 PMID:8627785
- BCRF1: enables, IPI with UniProtKB:Q13651 PMID:15837194

protein dimerization activity (molecular function, GO:0046983)
- BZLF1: enables, IDA PMID:17459922

protein sequestering activity (molecular function, GO:0140311)
- BNLF2a: enables, IDA (part of antigen processing and presentation of endogenous peptide antigen via MHC class I; occurs in endoplasmic reticulum membrane; has input UniProtKB:Q03518; has input UniProtKB:Q03519; directly negatively regulates ABC-type peptide antigen transporter activity) PMID:19201886

protein serine kinase activity (molecular function, GO:0106310)
- BGLF4: enables, EXP PMID:31291580

receptor ligand activity (molecular function, GO:0048018)
- BLLF1: enables, IDA (part of symbiont entry into host cell; has input UniProtKB:P20023; directly positively regulates virus receptor activity) PMID:3036369

sequence-specific DNA binding (molecular function, GO:0043565)
- BZLF1: enables, IDA PMID:2540954

transcription coactivator activity (molecular function, GO:0003713)
- EBNA-LP: enables, IDA (has input UniProtKB:P12978) PMID:16177824
